Organism: Homo sapiens
Source: Enrichr library GO Molecular Function 2026
Set type: genes annotated to a Gene Ontology molecular function
Resource: http://www.geneontology.org/

Genes (9):
CBS CYB5B CYB5R3 CYGB MB MTARC1 MTARC2 NGB SUOX

Set: Nitrite Reductase Activity (GO:0098809)
